# Epilepsy

Organism: Homo sapiens
Source: Enrichr library PhenGenI Association 2021
Set type: genes mapped to variants associated with a trait
Resource: https://www.ncbi.nlm.nih.gov/gap/phegeni

Genes (73):
- SCN1A (sodium voltage-gated channel alpha subunit 1)
- HMGB1P46 (high mobility group box 1 pseudogene 46)
- HACE1 (HECT domain and ankyrin repeat containing E3 ubiquitin protein ligase 1)
- IRX2-DT (IRX2 divergent transcript)
- RMST (rhabdomyosarcoma 2 associated transcript)
- RPL31P5 (ribosomal protein L31 pseudogene 5)
- DCLK2 (doublecortin like kinase 2)
- MRPL42P4 (mitochondrial ribosomal protein L42 pseudogene 4)
- HDAC9 (histone deacetylase 9)
- GABRG1 (gamma-aminobutyric acid type A receptor subunit gamma1)
- CAMSAP2 (calmodulin regulated spectrin associated protein family member 2)
- TEX41 (testis expressed 41)
- NPM1P10 (nucleophosmin 1 pseudogene 10)
- DNAJC5B (DnaJ heat shock protein family (Hsp40) member C5 beta)
- COX6B1P4 (cytochrome c oxidase subunit 6B1 pseudogene 4)
- LINC03041 (long independently transcribed non-coding RNA 3041)
- TNS3 (tensin 3)
- LOC101929680
- PLA2G4A (phospholipase A2 group IVA)
- GSTA9P (glutathione S-transferase alpha 9, pseudogene)
- GOLGA8H (golgin A8 family member H)
- BNC2 (basonuclin zinc finger protein 2)
- IFNA13 (interferon alpha 13)
- LINC00558 (long independently transcribed non-coding RNA 558)
- GFRA1 (GDNF family receptor alpha 1)
- BRINP1 (BMP/retinoic acid inducible neural specific 1)
- COTL1 (coactosin like F-actin binding protein 1)
- MIR552 (microRNA 552)
- ZEB2-AS1 (ZEB2 antisense RNA 1)
- TMEM114 (transmembrane protein 114)
- MIR548H4 (microRNA 548h-4)
- EIF2S2P7 (eukaryotic translation initiation factor 2 subunit 2 beta pseudogene 7)
- LOC101927235 (uncharacterized LOC101927235)
- NDUFV2 (NADH:ubiquinone oxidoreductase core subunit V2)
- CRAMP1 (cramped chromatin regulator 1)
- EGFEM1P (EGF like and EMI domain containing 1, pseudogene)
- CBLN2 (cerebellin 2 precursor)
- PTPRD (protein tyrosine phosphatase receptor type D)
- CCDC172 (coiled-coil domain containing 172)
- TRQ-TTG9-1 (tRNA-Gln (anticodon TTG) 9-1)
- ADAM29 (ADAM metallopeptidase domain 29)
- LOC101927579
- LINC01019 (long independently transcribed non-coding RNA 1019)
- GOLIM4 (golgi integral membrane protein 4)
- TSEN2P1 (tRNA splicing endonuclease subunit 2 pseudogene 1)
- ATP5MGP4 (ATP synthase membrane subunit g pseudogene 4)
- ZNF646P1 (zinc finger protein 646 pseudogene 1)
- C1orf94 (chromosome 1 open reading frame 94)
- ADPGK-AS1 (ADPGK antisense RNA 1)
- PCDH7 (protocadherin 7)
- MAST4 (microtubule associated serine/threonine kinase family member 4)
- NPM1P42 (nucleophosmin 1 pseudogene 42)
- GCATP1 (glycine C-acetyltransferase pseudogene 1)
- CHRM3 (cholinergic receptor muscarinic 3)
- EPHB1 (EPH receptor B1)
- IFNA6 (interferon alpha 6)
- SUCLG2P4 (SUCLG2 pseudogene 4)
- RNF115 (ring finger protein 115)
- RPS4XP19 (ribosomal protein S4X pseudogene 19)
- PDE7A (phosphodiesterase 7A)
- LOC101929660
- VRK2 (VRK serine/threonine kinase 2)
- GABRA2 (gamma-aminobutyric acid type A receptor subunit alpha2)
- LOC100506422
- TPT1P9 (TPT1 pseudogene 9)
- RPS26P51 (ribosomal protein S26 pseudogene 51)
- MAPRE1P2 (MAPRE1 pseudogene 2)
- RAB18 (RAB18, member RAS oncogene family)
- GSTA4 (glutathione S-transferase alpha 4)
- PTCHD3 (patched domain containing 3 (gene/pseudogene))
- ABRA (actin binding Rho activating protein)
- GTSCR1 (Gilles de la Tourette syndrome chromosome region, candidate 1)
- SYT2 (synaptotagmin 2)
